# REACTOME_FIBRONECTIN_MATRIX_FORMATION

Organism: Homo sapiens
Source: MSigDB 2026.2.Hs, Reactome pathways

Fibronectin matrix formation

Members (20):
CEACAM1, CEACAM6, CEACAM8, COL1A1, COL1A2, COL2A1, COL3A1, COL4A1, COL4A2, COL4A3, COL4A4, COL4A5, COL4A6, COL5A1, COL5A2, COL5A3, COL7A1, FN1, ITGA5, ITGB1

Exact source: R-HSA-1566977
